GO term: regulation of oxidative stress-induced intrinsic apoptotic signaling pathway
Species: Mus musculus
Database: Gene Ontology annotations
Description: Any process that modulates the frequency, rate or extent of an oxidative stress-induced intrinsic apoptotic signaling pathway.
Identifier: GO:1902175
Synonyms: regulation of intrinsic apoptotic signaling pathway in response to oxidative stress
Parent terms: is a regulation of intrinsic apoptotic signaling pathway
Regulates: regulates intrinsic apoptotic signaling pathway in response to oxidative stress
Child terms with annotated genes: negative regulation of oxidative stress-induced intrinsic apoptotic signaling pathway (31); positive regulation of oxidative stress-induced intrinsic apoptotic signaling pathway (9); regulation of oxidative stress-induced neuron intrinsic apoptotic signaling pathway (23); regulation of intrinsic apoptotic signaling pathway in response to hydrogen peroxide (7)
Aspect: biological process
Evidence codes: IEA electronic annotation; ISO sequence orthology; ISS sequence or structural similarity

Genes annotated directly (2):
- P4hb (prolyl 4-hydroxylase, beta polypeptide): involved in, IEA; ISO
- Ubqln1 (ubiquilin 1): involved in, ISS; IEA; ISO

Further genes annotated to more specific terms (43):
Mmp2 Pycr1 Gata4 Prnp Atf4 Prkn Fzd1 Gpx1 Trap1 Hif1a Vnn1 Park7 Ca3 Fbxo7 Fgf2 Hsph1 Nme5 Mapk7 Ppia Parp1 Nono Nol3 Il10 Sirt1 Mcl1
Akt1 Nox1 Sod1 Cpe Bag5 Trem2 Sod2 Fbxw7 Prodh Adcy10 Wnt1 Nfe2l2 Hspb1 Fyn Rack1 Ctnnb1 Pink1 Sfpq
